# Regulation of RUNX2 expression and activity

Organism: Homo sapiens
Source: miEAA, miRPathDB Reactome mature

microRNAs (10):
hsa-miR-100-5p, hsa-miR-130a-3p, hsa-miR-130b-3p, hsa-miR-186-5p, hsa-miR-206, hsa-miR-324-5p, hsa-miR-331-3p, hsa-miR-615-3p, hsa-miR-653-5p, hsa-miR-92a-3p
